GO term: Cry-Per complex
Species: Mus musculus
Database: Gene Ontology annotations
Description: Nuclear transcriptional repressor complex that is capable of negatively regulating CLOCK-BMAL-dependent transactivation of genes in a delayed negative feedback manner which generates circadian rhythms.
Identifier: GO:1990512
Parent terms: is a transcription repressor complex; is a nuclear protein-containing complex
Aspect: cellular component
Evidence codes: IPI physical interaction; ISO sequence orthology

Genes annotated directly (3):
- Cry2 (cryptochrome circadian regulator 2): part of, IPI PMID:20840750
- Per2 (period circadian clock 2): part of, IPI PMID:20840750
- Pasd1 (PAS domain containing repressor 1): part of, ISO
